octamer
Homo sapiens, Harmonizome dataset GeneRIF Biological Term Annotations

Set type: biological term
Association: gene-biological term associations from literature-supported statements describing functions of genes
Measurement: association by literature curation

Genes (24):
- TTN (titin)
- LMNA (lamin A/C)
- SLC22A1 (solute carrier family 22 member 1)
- TAF12 (TATA-box binding protein associated factor 12)
- GGPS1 (geranylgeranyl diphosphate synthase 1)
- KCNIP1 (potassium voltage-gated channel interacting protein 1)
- AGO2 (argonaute RISC catalytic component 2)
- DMC1 (DNA meiotic recombinase 1)
- TAF6 (TATA-box binding protein associated factor 6)
- LEO1 (LEO1 component of Paf1/RNA polymerase II complex)
- TAF9 (TATA-box binding protein associated factor 9)
- CD79B (CD79b molecule)
- NTHL1 (nth like DNA glycosylase 1)
- TSNAX (translin associated factor X)
- SOD3 (superoxide dismutase 3)
- PTX3 (pentraxin 3)
- PAF1 (PAF1 component of Paf1/RNA polymerase II complex)
- POU2F1 (POU class 2 homeobox 1)
- TAF4B (TATA-box binding protein associated factor 4b)
- FGF2 (fibroblast growth factor 2)
- CD79A (CD79a molecule)
- POU2AF1 (POU class 2 homeobox associating factor 1)
- GNRHR (gonadotropin releasing hormone receptor)
- TSN (translin)
